# MHC class II protein complex binding

Organism: Sus scrofa
Source: Gene Ontology annotations
Aspect: molecular function
Evidence codes: IBA biological aspect of ancestor; IEA electronic annotation

Binding to a class II major histocompatibility complex.

Genes annotated directly (5):
- CD4 (CD4 molecule): enables, IBA; IEA
- CD74 (CD74 molecule): enables, IEA
- HLA-DOB: enables, IBA; IEA
- SLA-DMA (swine leukocyte antigen complex, class II, DM alpha): enables, IEA
- SLA-DMB (swine leukocyte antigen complex, class II, DM beta): enables, IEA

Genes annotated directly: enables, IBA (5):
SLA-DQB1, P15983, B2M, P15981, P15980

Identifier: GO:0023026
Parent terms: is a MHC protein complex binding
Child terms with annotated genes: MHC class II protein binding, via antigen binding groove (1)
